Organism: Drosophila melanogaster
Source: FlyBase phenotype annotations (phenotypic class, or the anatomical structure affected)

Genes whose perturbation gives this phenotype (1):
- Cpes (Ceramide phosphoethanolamine synthase): Cpes<KO> PMID:30185559

Phenotype: adult brain cell body glial cell
Glial cell of the adult that is associated with the cell body rind of the brain. They have multiple lamelliform processes that intercalate in between neurons and wrap neuronal cell bodies (Hartenstein, 2011). They also wrap neuronal processes as they travel across the cell body rind (Kremer et al., 2017).
Identifier: FBbt:00100501
Synonyms: adult brain CG; adult brain cortex associated glial cell; adult brain cortex glial cell
Parent terms: is a adult cell body glial cell; part of adult brain cell body glial mesh
